PMC4496162 F3
Homo sapiens, Enrichr library PFOCR Pathways 2023

Study: PMC4496162
Set type: genes read from a pathway figure of a published paper
Resource: https://pfocr.wikipathways.org/

Genes (12):
RHEB, BNIP3, CAT, TSC2, BAD, MLST8, MTOR, PDK1, ELF2, ATG12, TSC1, PTEN
